Coffin-Siris syndrome 9
Rattus norvegicus, Rat Genome Database disease ontology annotations

An Coffin-Siris syndrome characterized by mild intellectual disability, dysmorphic facial features, hypertrichosis, microcephaly, growth deficiency, and hypoplastic fifth toenails that has material basis in an autosomal dominant mutation of the SOX11 gene on chromosome 2p25.2.

Identifier: DOID:0070057
Synonyms: autosomal dominant mental retardation 27; autosomal dominant non-syndromic intellectual disability 27; CSS9; IDDMOH; intellectual developmental disorder with microcephaly and with or without ocular malformations or hypogonadotropic hypogonadism; INTELLECTUAL DISABILITY, AUTOSOMAL DOMINANT 27
Parent terms: is a autosomal dominant intellectual developmental disorder; is a Coffin-Siris syndrome
Evidence codes: ISO sequence orthology

Genes annotated directly (1):
- Sox11 (SRY-box transcription factor 11): ISO from OMIM; ISO from ClinVar PMID:18992374
